Gene list: PMC2919646__F2
Species: Homo sapiens
Database: Harmonizome dataset PFOCR Pathway Figure Associations 2024
Description: Cystic Kidney Disease: the Role of Wnt Signaling (Pathway Figure Optical Character Recognition, )
Study: PMC2919646
Link: https://pfocr.wikipathways.org/figures/PMC2919646__F2.html
Set type: pathway
Association: protein-pathway associations extracted from figures in published literature
Measurement: association by literature curation

Genes (18):
APC, BBS1, BBS10, BBS12, BBS4, CTNNB1, DAAM1, GLIS2, GSK3B, NPHP3, OFD1, RAC1, RHOA, TEF, TSC1, TSC2, UNK, VHL
